Organism: Homo sapiens
Source: miEAA, GO Annotations indirect mature

microRNAs (1):
- hsa-miR-34a-5p

microRNA set: respiratory burst after phagocytosis (GO:0045728)
